Relations of Homo sapiens CD1D in curated interaction databases, through Pathway Commons

CD1D interacts with B2M (BIND/IntAct/DIP/BioGRID) [PMID 10221650, 17581592]; CALR (BioGRID/HPRD) [PMID 12239218]; CANX (BioGRID/HPRD) [PMID 12239218]; CD74 (HPRD) [PMID 6955026, 11754812]; DLG1 (IntAct) [PMID 29144123, 30126976]; HLA-DRA (HPRD) [PMID 6955026]; HLA-DRB1 (HPRD) [PMID 6955026]; HNF4A (BIND) [PMID 14988562]; MINDY1 (BioGRID) [PMID 33961781]; P4HB (HPRD) [PMID 11257307]; P4HTM (BioGRID) [PMID 11257307]; PDIA3 (HPRD) [PMID 12239218]; PTPRC (BioGRID) [PMID 10473580].